synaptic vesicle budding (GO:0070142)
Mus musculus, miEAA, GO Annotations indirect mature

microRNAs (1):
- mmu-miR-26a-5p
